Organism: Xenopus laevis
Source: Gene Ontology annotations
Aspect: cellular component
Evidence codes: IDA direct assay; IEA electronic annotation; ISO sequence orthology; ISS sequence or structural similarity

Genes annotated directly (4):
- cdh2.L (cadherin 2 L homeolog): located in, ISS; IEA
- ctnnb1.L (catenin beta 1 L homeolog): located in, ISS; IEA
- mapk15.L (mitogen-activated protein kinase 15 L homeolog): located in, IDA PMID:25823377
- fzd4.S (frizzled class receptor 4 S homeolog): located in, ISO PMID:11044615

Genes annotated directly: located in, ISS (4):
ctnnd1.L epb41l3.L yap1.L yap1.S

Genes annotated directly: located in, IEA (18):
- pals1.L (protein associated with LIN7 1, MAGUK p55 family member L homeolog)
- ctnna1.L (catenin alpha 1 L homeolog)
- jcad.L (junctional cadherin 5 associated L homeolog)
- cdh4.S (cadherin 4 S homeolog)
- pard3.L (par-3 family cell polarity regulator L homeolog)
- ptk7.S (protein tyrosine kinase 7 (inactive) S homeolog)
- ctnna1.S (catenin alpha 1 S homeolog)
- ctnnb1.S (catenin beta 1 S homeolog)
- jup.L
- pard3.S (par-3 family cell polarity regulator S homeolog)
- kirrel1.L (kirre like nephrin family adhesion molecule 1 L homeolog)
- cdh4.L (cadherin 4 L homeolog)
- afdn.L
- cdh2.S (cadherin 2 S homeolog)
- vcl.S (vinculin S homeolog)
- ptk7.L (protein tyrosine kinase 7 (inactive) L homeolog)
- jcad.S (junctional cadherin 5 associated S homeolog)
- jup.S

Further genes annotated to more specific terms (186):
frmd4a.L, cldn18.L, gjb3l.L, gja5.L, cldn6.L, cldn5.L, gje1.L, wwtr1.S, nectin3.S, nectin1.S, cldn17.L, gja1.L, vasp.L, cldn1.S, cldn12.L, pard6g.S, mpp7.L, arhgap17.S, cldn17.S, ctnna2.S, arhgap17.L, popdc1.L, tmem204.S, gja3.S, lin7c.L,
ssx2ip.S, pard3b.L, pard6g.L, nectin3.L, dsc3.L, pard3b.S, gjb2.L, gjb7.L, pacsin2.S, cldn5.S, gjb1.L, gja8.S, XB5805949.S, panx2.S, pkp2.L, cldn18.S, cldn34.S, nectin1l2.3.L, nectin1l1.L, gjc2.L, lin7c.2.L, mpdz.L, pdcd6ip.L, cldn22.L, frmd5.S,
ccn3.S, jam2.L, scn5a.L, nphp1.L, klhl24.L, lin7b.L, gjb5.L, ildr1.L, cntnap1.L, marveld2.L, jam2.S, pkp1.L, cldn8.L, cldn4.S, pnn.L, cldn8.S, gja9.L, gja4.L, ocel1.2.L, wwtr1.L, tnk2.S, jam3.S, cldn6.2.L, cldn17.3.L, ccdc85b.L,
cgn.L, actn1.S, cldn19.S, pard6b.S, cldn2.L, cdh5.L, dsc3.S, cdh5.S, gjd3.L, f11r.S, cldn10.L, cldn14.L, gjc1.L, gjb3.S, dsg2.S, vezt.S, ocln.L, pkp1.S, cdh1.L, gja4.2.S, des.S, tjp3.S, tmem204.L, ctnna2.L, cldn14.S,
ccn3.L, gjb7.S, tmem47.L, gjb2.S, gja8.L, traf4.L, ppl.L, MGC69466.L, panx2.L, pnn.S, tspan33.L, cldn11.S, ocln.S, cldn4.L, ppl.S, vapa.L, frmd4b.L, cxadr.L, XB1011895.L, tgfbr1.S, cldn15.2.L, specc1l.S, ccn4.L, lsr.S, mpp7.S,
gjb3l.S, nectin1l2.S, dsp.L, vsig8.L, tbcd.L, epb41l5.S, frmd4b.S, flcn.S, XB5805949.L, tjp3.L, tspan33.S, cldn12.S, gja9.S, specc1l.L, ccdc85c.S, cldn1.L, tmem47.S, epb41l5.L, cldn11.L, arvcf.L, cxadr.S, shroom3.L, gjb3.L, cldn22.S, dsg2.L,
gja3.L, gjd4.L, cldn3.L, cldn16.S, f11r.L, tnk2.L, cldn6.2.S, scn5a.S, cgn.S, cldn6.S, ccdc85c.L, cldn17.3.S, gja4.S, gja7.S, jam3.L, arhgef2.L, gja10.L, nectin1l1.S, popdc1.S, cldn15.L, gja1.S, cldn7.L, ocel1.2.S, vezt.L, ssx2ip.L,
gjc2.S, cdh1.S, arhgef2.S, ccdc85b.S, cldn19.L, gja5.S, actn1.L, panx1.L, gjb5.S, pard6b.L, nectin1.L

GO term: cell-cell junction
A cell junction that forms a connection between two or more cells of an organism; excludes direct cytoplasmic intercellular bridges, such as ring canals in insects.
Identifier: GO:0005911
Synonyms: intercellular junction
Parent terms: is a anchoring junction
Child terms with annotated genes: adherens junction (61); gap junction (43); desmosome (19); paranodal junction (1); apical junction complex (96); cell-cell contact zone (8); tight junction (96)
